DIAPH1
Homo sapiens, Harmonizome dataset Pathway Commons Protein-Protein Interactions

diaphanous-related formin 1. This gene is a homolog of the Drosophila diaphanous gene, and has been linked to autosomal dominant, fully penetrant, nonsyndromic sensorineural progressive low-frequency hearing loss. Actin polymerization involves proteins known to interact with diaphanous protein in Drosophila and mouse. It has therefore been speculated that this gene may have a role in the regulation of actin polymerization in hair cells of the inner ear. Alternatively spliced transcript variants encoding distinct isoforms have been found for this gene. [provided by RefSeq, Jul 2008] (NCBI Entrez Gene Database, 1729)

Link: http://www.ncbi.nlm.nih.gov/gene/1729
Set type: interacting protein
Association: protein-protein associations from low-throughput or high-throughput protein-protein interaction data
Measurement: association by data aggregation

Genes (2020):
AARS1, ABCE1, ABCF1, ABCF3, ABI1, ABR, ACACA, ACADVL, ACAP2, ACAT1, ACBD5, ACIN1, ACLY, ACO2, ACOT11, ACOT13, ACP1, ACSF2, ACSL3, ACSL5, ACSM3, ACTA1, ACTB, ACTBL2, ACTC1,
ACTG1, ACTL6A, ACTN4, ACTR1A, ACTR1B, ACTR2, ACTR3, ADAM10, ADAMTSL4, ADAP1, ADD1, ADD3, ADNP, ADRM1, AFDN, AFG2A, AFG2B, AFG3L2, AGER, AGK, AGPS, AHNAK, AIDA, AIFM1, AIMP2,
AIP, AK2, AKAP8, AKAP9, AKR1C1, AKR7A2, AKT1, AKT1S1, ALDH18A1, ALDH1B1, ALDH8A1, ALDOA, ALYREF, AMOTL1, ANAPC1, ANAPC2, ANAPC7, ANKFY1, ANKHD1, ANKRD11, ANKRD17, ANKZF1, ANLN, ANP32B, ANXA1,
ANXA11, ANXA2, ANXA3, ANXA4, ANXA5, ANXA6, ANXA7, ANXA9, AP1B1, AP1G1, AP1G2, AP1M2, AP1S1, AP2A1, AP2A2, AP2B1, AP2M1, AP2S1, AP3B1, AP3D1, AP3M1, AP3S1, APBB1, APBB1IP, API5,
APOBEC3C, APOE, APPL2, APRT, AQR, ARAF, ARAP1, ARAP3, ARCN1, ARF1, ARF3, ARF4, ARF5, ARF6, ARFGEF1, ARFGEF2, ARFIP1, ARFRP1, ARGLU1, ARHGAP1, ARHGAP12, ARHGAP17, ARHGAP18, ARHGAP20, ARHGAP35,
ARHGAP8, ARHGEF1, ARHGEF10L, ARHGEF2, ARHGEF26, ARID1A, ARL1, ARL15, ARL2, ARL5A, ARL6IP1, ARL8A, ARL8B, ARPC3, ARPC4, ARRB2, ASAH1, ASAP1, ASAP2, ASPSCR1, ATAD3A, ATG3, ATG5, ATG7, ATM,
ATP1A1, ATP2A2, ATP5F1A, ATP5F1B, ATP5F1C, ATP5ME, ATP5PO, ATP6V0C, ATP6V0D1, ATP6V1A, ATP6V1B2, ATP6V1C1, ATP6V1C2, ATP6V1D, ATP6V1E1, ATP6V1G1, ATP6V1H, ATR, ATRX, ATXN2L, AURKA, AURKB, B3GAT3, BABAM1, BAG2,
BAG6, BAIAP2, BAZ1A, BAZ1B, BCAP29, BCAP31, BCAS2, BCCIP, BCL7C, BCLAF1, BCR, BDH2, BET1, BICD2, BID, BIN1, BLM, BLOC1S1, BLOC1S2, BLOC1S4, BLOC1S5, BLOC1S6, BLVRB, BMP2K, BNIP1,
BOLA2, BRD2, BRD4, BRD7, BRD8, BRIX1, BROX, BTAF1, BTF3L4, BUB1, BUB1B, BUB3, BYSL, BZW1, BZW2, C1QBP, CAB39, CACYBP, CAD, CADPS2, CALM1, CALML5, CALR, CAMK2G, CAND1,
CANX, CAP1, CAPG, CAPN1, CAPNS1, CAPRIN1, CAPZA1, CAPZB, CARD10, CARM1, CASK, CBL, CBLB, CBX3, CCAR1, CCDC50, CCNB1, CCND1, CCNT1, CCT2, CCT3, CCT4, CCT5, CCT6A, CCT7,
CCT8, CD2AP, CD9, CDC16, CDC20, CDC23, CDC27, CDC42, CDC42BPB, CDC42BPG, CDC42SE2, CDC5L, CDC7, CDC73, CDH1, CDIPT, CDK1, CDK11A, CDK12, CDK2, CDK3, CDK4, CDK5, CDK9, CDKN2AIP,
CELF2, CENPA, CENPV, CFL1, CHCHD3, CHD1L, CHD3, CHD4, CHD7, CHD8, CHEK1, CHERP, CHMP1A, CHMP1B, CHMP2A, CHMP4B, CHMP5, CHMP6, CHP1, CHTF18, CIB1, CIRBP, CISD2, CKAP5, CLASP1,
CLASP2, CLCN7, CLIC1, CLIC2, CLIC5, CLINT1, CLIP1, CLN5, CLNS1A, CLP1, CLPB, CLTA, CLTB, CLTC, CLU, CNBP, CNN2, CNOT1, CNOT10, CNOT12, CNOT3, CNOT9, CNP, CNPY3, COASY,
COG3, COG4, COG5, COMMD3, COMT, COPA, COPB1, COPB2, COPE, COPG1, COPG2, COPS3, COPS5, COPS6, COPZ1, COQ8A, CORO1B, CORO1C, COX6C, CPLX1, CPNE1, CPNE3, CPSF1, CPSF2, CPSF3,
CPSF4, CPSF6, CPSF7, CPT1A, CRKL, CSE1L, CSK, CSNK1A1, CSNK1D, CSNK2A1, CSNK2A2, CSNK2B, CSRP1, CSTF3, CTNNA1, CTNNB1, CTNND1, CTSA, CTSD, CTSH, CTTN, CUL1, CUL3, CUX1, CWC15,
CYCS, CYFIP1, CYFIP2, CYTH1, CYTH2, CYTH3, DAAM1, DAB2, DARS1, DAZAP1, DBN1, DCAF7, DCTN1, DCTN2, DCTN3, DDB1, DDOST, DDX1, DDX17, DDX18, DDX19A, DDX19B, DDX21, DDX23, DDX39A,
DDX39B, DDX3X, DDX41, DDX42, DDX46, DDX47, DDX5, DDX6, DECR1, DEPDC7, DGKK, DGKQ, DHX15, DHX16, DHX30, DHX8, DHX9, DIAPH3, DIDO1, DIMT1, DIS3, DLD, DMAC2L, DMAP1, DNAJA1,
DNAJB1, DNAJC13, DNAJC7, DNM1, DNM1L, DNM2, DNM3, DNMBP, DNMT1, DOCK1, DOCK2, DOCK4, DOCK5, DOCK6, DOCK8, DOK1, DOP1B, DPF2, DPM3, DRG1, DSP, DST, DSTN, DTNBP1, DTYMK,
DUSP23, DUSP3, DYNC1H1, DYNC1I2, DYNC1LI1, DYNC1LI2, DYNLL1, DYNLRB1, EBNA1BP2, ECPAS, ECSIT, ECT2, EDC4, EEF1A1, EEF1B2, EEF1D, EEF1G, EEF2, EEFSEC, EFTUD2, EGFR, EHD1, EHD4, EHMT1, EIF2B1,
EIF2B2, EIF2B3, EIF2B4, EIF2B5, EIF2D, EIF2S1, EIF2S2, EIF2S3, EIF3A, EIF3B, EIF3C, EIF3D, EIF3E, EIF3F, EIF3G, EIF3H, EIF3I, EIF3K, EIF3L, EIF4A1, EIF4A2, EIF4A3, EIF4E, EIF4G1, EIF4G2,
EIF4H, EIF5, EIF5B, ELAVL1, ELF2, ELMO2, ELMO3, ELP1, EMD, EMG1, ENAH, ENO1, EPB41, EPB41L2, EPB41L3, EPB41L5, EPCAM, EPHA2, EPHB2, EPN1, EPPK1, EPRS1, EPS15, EPS15L1, EPS8,
EPS8L2, EPS8L3, ERAL1, ERAP1, ERBB3, ERBIN, ERCC1, ERCC6L, ERGIC1, ERGIC2, ERGIC3, ERLIN1, ERLIN2, ERRFI1, ESD, ESYT1, ESYT2, ETF1, ETHE1, ETV6, EWSR1, EXOC1, EXOC2, EXOC3, EXOC4,
EXOC5, EXOC6, EXOC7, EXOC8, EXOSC10, EXOSC6, EXPH5, FAF1, FANCD2, FANCI, FAR2, FARSA, FARSB, FASN, FAU, FBL, FDFT1, FEN1, FERMT1, FERMT3, FGD3, FGD4, FGD6, FHOD1, FIG4,
FIP1L1, FKBP4, FLCN, FLII, FLNA, FLNB, FLNC, FLOT1, FLOT2, FN1, FNBP1L, FNIP1, FNTA, FRMPD3, FRS2, FSCN1, FUBP1, FUBP3, FUS, FYTTD1, G3BP1, G3BP2, G6PD, GAA, GAB1,
GAB2, GADD45GIP1, GALC, GALE, GALK1, GANAB, GAPDH, GAPVD1, GAR1, GAREM1, GAREM2, GART, GAS7, GATAD2A, GATAD2B, GBA1, GBF1, GCN1, GDI2, GEMIN4, GEMIN6, GFER, GIGYF2, GIT1, GLRX3,
GLUD1, GLYR1, GM2A, GMPS, GNA11, GNA14, GNAI1, GNAI2, GNAI3, GNAQ, GNAS, GNB1, GNB1L, GNB3, GNPAT, GOLGA1, GOLGA7, GOLGB1, GOLIM4, GOLPH3, GOLPH3L, GOLT1B, GOPC, GOSR1, GOSR2,
GP1BB, GPRC5A, GPS2, GRB2, GRIPAP1, GRTP1, GSDME, GSK3B, GSPT1, GSTK1, GSTO1, GSTP1, GTF2B, GTF2I, GTF3C1, GTF3C2, GTF3C3, GTF3C4, GTF3C5, GTPBP1, GTPBP4, GULP1, H1-0, H1-10, H1-4,
H1-5, H2AC1, H2AC19, H2AZ2, H2BC11, H2BC12L, H2BC13, H2BC3, H3-4, H4C6, HACD3, HADHA, HADHB, HAUS1, HAUS3, HAUS7, HAX1, HBA2, HBE1, HBG1, HBG2, HBS1L, HBZ, HCFC1, HCK,
HDAC1, HDAC2, HDLBP, HEATR1, HELLS, HGS, HIC2, HIKESHI, HIP1, HIP1R, HIRA, HK1, HK2, HLA-A, HLA-B, HLA-C, HLA-H, HLTF, HMGA1, HMGB1, HMGB2, HNRNPA0, HNRNPA1, HNRNPA2B1, HNRNPA3,
HNRNPAB, HNRNPC, HNRNPD, HNRNPDL, HNRNPF, HNRNPH1, HNRNPH2, HNRNPH3, HNRNPK, HNRNPL, HNRNPM, HNRNPR, HNRNPU, HNRNPUL1, HOOK1, HOOK2, HP1BP3, HSD17B10, HSD17B4, HSDL2, HSP90AA1, HSP90AB1, HSP90B1, HSPA12A, HSPA1B,
HSPA4L, HSPA5, HSPA6, HSPA8, HSPA9, HSPB1, HSPD1, HSPE1, HSPG2, HTATSF1, HTT, HUNK, HUWE1, IARS1, IDI1, IFT122, IGF2BP1, IGF2BP2, IGF2BP3, IGF2R, IGHA1, IGHG1, IGKC, IK, ILF2,
ILF3, ILK, ILKAP, IMMT, IMPDH2, INPPL1, INTS1, INTS12, INTS13, INTS3, INTS6, INTS8, IPCEF1, IPO4, IPO5, IPO7, IPO9, IQGAP1, IQGAP2, IQGAP3, IRF9, IRS1, IRS2, IRS4, IST1,
ITGA4, ITGA5, ITGA6, ITGAV, ITGB1, ITGB4, ITPK1, ITSN2, JAK1, KANK2, KANSL1, KARS1, KDM1A, KHDRBS1, KHSRP, KIDINS220, KIF11, KIF1A, KIF20B, KIF21A, KIF27, KIF2A, KIF2C, KIF4A, KIF5B,
KIFBP, KIFC1, KIRREL1, KLC1, KLC2, KLC4, KMT2D, KNL1, KNTC1, KPNA1, KPNA2, KPNB1, KRAS, KRT1, KRT10, KRT16, KRT18, KRT19, KRT2, KRT31, KRT5, KRT6A, KRT8, KRT9, KTI12,
LAMP1, LAMP2, LAMTOR3, LANCL1, LARP1, LARS1, LAS1L, LASP1, LBR, LCP1, LDHA, LDHAL6A, LDHB, LDLRAP1, LEMD3, LENG9, LGALS1, LGALS3, LGALS4, LGMN, LGR5, LIMD1, LIMS1, LIN7C, LLGL2,
LMNA, LMNB1, LMO7, LONP1, LRBA, LRCH4, LRP10, LRPPRC, LRRC1, LRRC40, LRRC47, LRRC59, LRRK2, LRWD1, LSG1, LSM12, LSM3, LUC7L2, LYN, LYPLA1, LYPLA2, MACF1, MACROD1, MACROH2A1, MAD1L1,
MAD2L1, MAGED2, MAGEE2, MAP1S, MAP2K2, MAP2K3, MAP2K4, MAP2K7, MAP4, MAP4K3, MAP4K5, MAP7, MAPK1, MAPK13, MAPK14, MAPK3, MAPK7, MAPK8, MAPK8IP3, MAPKAPK2, MAPKAPK3, MAPRE1, MARCKSL1, MARK2, MARS1,
MATR3, MBD3, MBNL1, MCM2, MCM3, MCM4, MCM5, MCM6, MCM7, MDH2, MDN1, MDP1, MED12, MED12L, MED16, MED4, MELK, MEMO1, METTL13, MIEN1, MIF, MLH1, MLKL, MMS19, MOB1B,
MOGS, MON2, MORF4L1, MORF4L2, MOSPD2, MPP1, MPP2, MRE11, MRPL13, MRPL19, MRPL22, MRPL23, MRPL43, MRPS23, MRPS28, MRPS34, MRPS6, MRTFA, MRTO4, MSH2, MSH5, MSH6, MSN, MTA2, MTA3,
MTHFD1, MTHFD2, MTIF3, MTOR, MTRES1, MTREX, MVB12A, MVP, MX1, MYBBP1A, MYCBP, MYH10, MYH14, MYH9, MYL1, MYL12B, MYL4, MYL6, MYO15B, MYO18A, MYO1B, MYO1C, MYO1D, MYO1E, MYO6,
MYO7B, MYOF, NAA15, NAA38, NAAA, NACA, NACC1, NAGLU, NAPA, NAPG, NARS1, NAT1, NAT10, NBN, NCAPD2, NCAPG, NCAPH, NCBP1, NCKAP1, NCLN, NCOR1, NCOR2, NCSTN, NDC80, NDUFA2,
NDUFA5, NDUFA9, NDUFB4, NDUFB8, NDUFS1, NDUFS3, NDUFV2, NECAP2, NEDD1, NEDD4, NEK6, NEK9, NELFB, NELFCD, NEU1, NF1, NF2, NFIC, NFKB2, NHP2, NIBAN2, NIPBL, NIPSNAP1, NIPSNAP2, NISCH,
NKIRAS2, NOLC1, NOMO2, NONO, NOP56, NOP58, NPM1, NQO1, NR2C2, NR2F2, NR2F6, NRAS, NRBP1, NRDC, NRG1, NSDHL, NSF, NSMCE3, NSUN2, NSUN5, NT5C, NTPCR, NUCLEOLIN, NUDC, NUDT21,
NUDT4, NUF2, NUP107, NUP133, NUP153, NUP155, NUP160, NUP188, NUP205, NUP210, NUP214, NUP37, NUP50, NUP93, ODR4, OLA1, ORC2, ORC3, OSBP, OSBPL10, OSBPL11, OSBPL3, OSBPL8, OXR1, OXSR1,
PA2G4, PABPC1, PABPC4, PABPN1, PACSIN2, PAFAH1B2, PAFAH1B3, PAICS, PAK1, PAK4, PARP1, PARP4, PARVA, PARVB, PAX6, PAXIP1, PAXX, PBRM1, PCBP1, PCBP2, PCF11, PCM1, PCMT1, PCNA, PCNT,
PCTP, PCYOX1, PDAP1, PDCD10, PDCD4, PDCD5, PDCD6, PDCD6IP, PDHA1, PDHB, PDIA6, PDLIM5, PDLIM7, PDS5A, PDS5B, PDZD8, PELO, PELP1, PES1, PFDN2, PFKL, PFKM, PFKP, PFN1, PGAM1,
PGAM5, PGK1, PGM3, PHB1, PHB2, PHF5A, PHGDH, PHLDA2, PHLDA3, PHLDB1, PI4KA, PICALM, PICK1, PIGS, PIK3AP1, PIK3C2B, PIK3CA, PIK3CB, PIK3R1, PIK3R2, PIK3R3, PIK3R4, PIN1, PITPNA, PITPNB,
PITPNM1, PKD2, PKM, PKN2, PKP3, PLA2G4A, PLA2G4B, PLCG1, PLEC, PLEK2, PLEKHA1, PLEKHA2, PLEKHA5, PLEKHA7, PLEKHF2, PLEKHG3, PLEKHH1, PLIN3, PLK1, PLLP, PLRG1, PLS1, PMF1, PMVK, PNN,
PNP, POGZ, POLD1, POLE, POLE3, POLR1C, POLR2A, POLR2B, POLR2C, POLR2E, POLR3A, POLR3D, POLR3E, POTEE, PPA1, PPFIA1, PPIA, PPID, PPIH, PPIL1, PPM1A, PPM1B, PPM1D, PPM1F, PPP1CA,
PPP1CB, PPP1CC, PPP1R7, PPP1R9B, PPP2CA, PPP2R1A, PPP2R1B, PPP2R2A, PPP4R3A, PPP4R3B, PPP5C, PPT1, PRAF2, PRCC, PRDX1, PRDX2, PRDX3, PRDX6, PRKAA1, PRKAB1, PRKAG1, PRKAR2A, PRKCB, PRKCD, PRKDC,
PRMT1, PRMT5, PRP4K, PRPF19, PRPF3, PRPF4, PRPF40A, PRPF6, PRPF8, PRPS2, PRRC2C, PSAP, PSEN1, PSMA1, PSMA2, PSMA4, PSMA5, PSMA6, PSMA7, PSMB1, PSMB2, PSMB3, PSMB5, PSMC1, PSMC2,
PSMC3, PSMC4, PSMC5, PSMC6, PSMD1, PSMD11, PSMD12, PSMD13, PSMD2, PSMD3, PSMD5, PSMD6, PSMD9, PSME3, PSMG1, PSMG2, PSTPIP2, PTBP1, PTBP2, PTBP3, PTCD3, PTGES2, PTGES3, PTGS2, PTK2,
PTK2B, PTP4A1, PTPN1, PTPN11, PTPN12, PTPN18, PTPN23, PTPN6, PTPN9, PTPRJ, PUF60, PUM1, PUM2, PURA, PWP1, PYCR1, PYGB, QARS, QKI, RAB10, RAB11A, RAB11B, RAB13, RAB14, RAB17,
RAB18, RAB19, RAB1A, RAB1B, RAB20, RAB21, RAB23, RAB25, RAB2A, RAB33B, RAB35, RAB3GAP1, RAB3GAP2, RAB43, RAB5A, RAB5B, RAB5C, RAB6A, RAB7A, RAB8A, RAB9A, RABAC1, RABEP1, RABGGTB, RABL2A,
RABL3, RABL6, RAC1, RAC2, RACGAP1, RACK1, RAD18, RAD21, RAD50, RADIL, RAE1, RALA, RALB, RALY, RAN, RANBP1, RANBP17, RANBP2, RANGAP1, RAP1A, RAP1B, RAP1GDS1, RAP2B, RAPGEF2, RAPGEF4,
RARS1, RASL11A, RAVER1, RB1, RBBP4, RBBP5, RBBP6, RBBP7, RBM10, RBM12, RBM14, RBM15, RBM17, RBM3, RBM39, RBM4, RBM45, RBM7, RBMX, RBX1, RCC1, RCC2, RCOR1, REPS1, RFC2,
RFC3, RFC4, RFC5, RFX1, RFX5, RHEB, RHOA, RHOB, RHOC, RHOD, RHOF, RHOG, RHOT1, RHOT2, RIC8A, RIF1, RIMS1, RIN1, RING1, RINT1, RIOK1, RMND1, RNF130, RNF17, RNF2,
RNF32-DT, RNH1, RO60, ROCK1, ROCK2, RPA1, RPA2, RPAP2, RPAP3, RPL10, RPL10A, RPL11, RPL12, RPL13, RPL13A, RPL14, RPL15, RPL17, RPL18, RPL18A, RPL19, RPL21, RPL22, RPL23, RPL23A,
RPL24, RPL26, RPL27A, RPL28, RPL29, RPL3, RPL30, RPL31, RPL32, RPL35, RPL36, RPL38, RPL4, RPL5, RPL6, RPL7, RPL7A, RPL8, RPLP0, RPLP2, RPN1, RPN2, RPS10, RPS11, RPS13,
RPS14, RPS15, RPS15A, RPS16, RPS18, RPS19, RPS2, RPS20, RPS21, RPS23, RPS24, RPS25, RPS26, RPS27, RPS28, RPS3, RPS3A, RPS4X, RPS4Y1, RPS5, RPS6, RPS6KA1, RPS6KA3, RPS6KA4, RPS6KA5,
RPS6KB2, RPS7, RPS8, RPS9, RPSA, RRAS, RRAS2, RSF1, RSL1D1, RSU1, RTCB, RTN3, RTRAF, RUFY1, RUVBL1, RUVBL2, RXRB, S100A7, S100A8, SACM1L, SAMHD1, SAR1A, SAR1B, SARNP, SARS1,
SART1, SART3, SCAF8, SCAMP1, SCAMP2, SCAMP3, SCAMP4, SCAP, SCARB2, SCCPDH, SCFD1, SCFD2, SCP2, SCRIB, SCYL1, SCYL2, SDCBP, SDF4, SDHA, SDHB, SEC22B, SEC23A, SEC23B, SEC24C, SEC31A,
SEC31B, SEC61A1, SEC61B, SEC61G, SEH1L, SEL1L, SELENBP1, SENP3, SEPTIN10, SEPTIN11, SEPTIN14, SEPTIN2, SEPTIN7, SEPTIN8, SEPTIN9, SET, SETX, SF1, SF3A1, SF3A2, SF3A3, SF3B1, SF3B2, SF3B3, SF3B4,
SFI1, SFPQ, SFT2D2, SFT2D3, SFXN1, SGK3, SGPL1, SH2D3A, SH2D5, SH3BP1, SH3GL2, SH3GLB1, SH3GLB2, SH3PXD2A, SH3PXD2B, SHB, SHC1, SHD, SHOC2, SHROOM3, SIGMAR1, SIN3A, SIPA1, SIRPA, SKP1,
SLAIN2, SLC25A1, SLC25A11, SLC25A13, SLC25A22, SLC25A24, SLC25A3, SLC25A33, SLC25A4, SLC25A5, SLC25A6, SLC2A1, SLC30A9, SLC3A2, SLFN5, SLIRP, SMAD2, SMAD4, SMAP1, SMAP2, SMARCA2, SMARCA4, SMARCA5, SMARCAD1, SMARCB1,
SMARCC1, SMARCC2, SMARCD1, SMARCE1, SMC1A, SMC2, SMC3, SMC4, SMCHD1, SMG6, SMN2, SNAP23, SNAP29, SNAPC4, SNAPIN, SNCA, SND1, SNF8, SNPH, SNRNP200, SNRNP40, SNRNP70, SNRPA, SNRPA1, SNRPB,
SNRPB2, SNRPD1, SNRPD2, SNRPD3, SNRPE, SNRPF, SNTB2, SNU13, SNUPN, SNW1, SNX1, SNX12, SNX13, SNX14, SNX15, SNX17, SNX18, SNX2, SNX27, SNX3, SNX4, SNX5, SNX6, SNX7, SNX8,
SNX9, SOS1, SOS2, SPC25, SPECC1L, SPEN, SPINDOC, SPTAN1, SPTBN1, SPTLC1, SQOR, SQSTM1, SREK1, SRGAP2, SRI, SRM, SRP14, SRP19, SRP54, SRP68, SRP72, SRP9, SRPK1, SRRM1, SRRM2,
SRSF1, SRSF11, SRSF2, SRSF3, SRSF4, SRSF5, SRSF6, SRSF7, SRSF9, SSB, SSBP1, SSR4, SSRP1, SSUH2, ST13, STAB1, STAG1, STAG2, STAM, STAMBP, STAMBPL1, STARD10, STARD5, STARD7, STAT1,
STAT3, STAT5A, STAT5B, STAT6, STEAP3, STIP1, STK24, STK38, STK39, STMN1, STOM, STOML2, STON2, STX12, STX16, STX17, STX18, STX3, STX4, STX5, STX7, STXBP2, STXBP3, STXBP5, SUB1,
SUGT1, SULT1A2, SUMO1, SUPT16H, SUPT5H, SUPV3L1, SWAP70, SYK, SYMPK, SYNCRIP, SYNE2, SYNJ1, SYNJ2BP, TAB1, TAF12, TAF15, TAF5L, TAF9, TAGLN2, TANC2, TAOK1, TAOK3, TAP1, TAP2, TARDBP,
TARS1, TBC1D1, TBC1D10B, TBC1D15, TBC1D17, TBC1D4, TBC1D9B, TBL1XR1, TCERG1, TCP1, TEC, TELO2, TFAM, TFRC, TGFBRAP1, TGM2, THAP1, THOC1, THOC2, THRAP3, TIAL1, TJP1, TJP2, TK1, TKT,
TLN1, TLN2, TM9SF1, TMED1, TMED10, TMEM109, TMEM33, TMOD2, TMOD3, TMPO, TNFAIP2, TNFAIP8, TNK1, TNPO1, TOM1, TOMM34, TOP1, TOP2A, TOR1AIP1, TOX4, TP53, TP53BP2, TPD52, TPD52L2, TPM3,
TPR, TPX2, TRAP1, TRAPPC3, TRAPPC4, TRAPPC5, TRIM21, TRIM24, TRIM28, TRIP12, TRIP13, TRMT1L, TRRAP, TRUB1, TSC1, TSG101, TSLIG1, TSPAN8, TTC19, TTC39B, TTC9C, TTI1, TTK, TTLL12, TTYH2,
TUBA1A, TUBA1C, TUBA3E, TUBA4A, TUBB, TUBB1, TUBB2A, TUBB2B, TUBB3, TUBB4A, TUBB4B, TUBB6, TUBB8, TUBG1, TUBGCP2, TUBGCP3, TUBGCP4, TUFM, TWF1, TXLNA, TXLNG, TXN, TYMS, U2AF1, U2AF2,
U2SURP, UBA5, UBAP2L, UBC, UBD, UBE2L3, UBE2M, UBE2N, UBE2NL, UBE2Q1, UBE2S, UBE3C, UBL4A, UBL5, UBN1, UBR4, UCHL3, UCHL5, UCK2, UFM1, UHRF1, ULK3, UMPS, UNC45A, UNC93B1,
UPF1, UPF2, URGCP, URI1, USE1, USH1C, USO1, USP10, USP15, USP24, USP39, USP48, USP8, USP9X, UTP18, VAC14, VAMP3, VAMP7, VAMP8, VAPA, VAPB, VARS1, VASP, VAV2, VAV3,
VCAM1, VCL, VCP, VDAC1, VDAC2, VIM, VIPAS39, VPS11, VPS16, VPS18, VPS25, VPS26A, VPS28, VPS29, VPS33A, VPS33B, VPS35, VPS36, VPS37B, VPS39, VPS45, VPS4A, VPS4B, VPS51, VPS52,
VRK1, VSNL1, VTA1, VTI1A, WAPL, WAS, WASF1, WASF2, WASH2P, WASHC2A, WASHC4, WASHC5, WASL, WBP2, WBP4, WDFY1, WDFY3, WDR18, WDR33, WDR36, WDR44, WDR5, WDR6, WDR77, WIPF1,
WIPF2, WIPF3, WIZ, WLS, WRNIP1, WWOX, XPO1, XPO4, XPO5, XPO6, XPO7, XPOT, XRCC5, XRCC6, XRN2, YARS1, YBX1, YBX3, YEATS4, YES1, YIF1A, YKT6, YLPM1, YME1L1, YTHDC2,
YTHDF2, YWHAB, YWHAE, YWHAG, YWHAH, YWHAQ, YWHAZ, YY1, ZBTB7C, ZC3H15, ZC3HC1, ZFPL1, ZFYVE1, ZNF326, ZNF638, ZNRD2, ZW10, ZWILCH, ZWINT, ZYX
